GO term: Arp2/3 protein complex
Species: Xenopus laevis
Database: Gene Ontology annotations
Description: A stable protein complex that contains two actin-related proteins, Arp2 and Arp3, and five novel proteins (ARPC1-5), and functions in the nucleation of branched actin filaments.
Identifier: GO:0005885
Parent terms: is a protein-containing complex; part of actin cytoskeleton
Aspect: cellular component
Evidence codes: IDA direct assay; IEA electronic annotation; ISS sequence or structural similarity

Genes annotated directly (7):
- actr3.L (ARP3 actin-related protein 3 homolog L homeolog): part of, ISS
- arpc5.L (actin related protein 2/3 complex subunit 5 L homeolog): part of, IEA; ISS
- arpc3.L (actin related protein 2/3 complex subunit 3 L homeolog): part of, IEA; ISS
- actr3.S (ARP3 actin-related protein 3 homolog S homeolog): part of, IDA PMID:29925947
- arpc1a.S (actin related protein 2/3 complex subunit 1A S homeolog): part of, IDA PMID:29925947; IEA
- arpc5l.L (actin related protein 2/3 complex subunit 5-like L homeolog): part of, IDA PMID:29925947; IEA
- arpc2.L (actin related protein 2/3 complex subunit 2 L homeolog): part of, IEA; ISS

Genes annotated directly: part of, IEA (4):
arpc3.S, arpc1b.S, arpc1b.L, arpc5l.S
